telomeric loop formation
Mus musculus, Gene Ontology annotations

The process in which linear telomeric DNA is remodeled into duplex loops, by the invasion of a 3' single-stranded overhang into the duplex region.

Identifier: GO:0031627
Synonyms: T loop biosynthesis; T loop formation; t-loop biosynthesis; t-loop formation
Parent terms: is a telomere maintenance
Aspect: biological process
Evidence codes: IBA biological aspect of ancestor; IEA electronic annotation; IGI genetic interaction; IMP mutant phenotype; ISO sequence orthology

Genes annotated directly (2):
- Terf2 (telomeric repeat binding factor 2): involved in, IMP PMID:24120135; IBA; IEA; ISO
- Dclre1b (DNA cross-link repair 1B): involved in, IMP PMID:20619712

Shown not to apply (4):
- Pot1a (protection of telomeres 1A): involved in, IGI with Pot1b PMID:24120135; IMP PMID:24120135
- Pot1b (protection of telomeres 1B): involved in, IGI with Pot1a PMID:24120135; IMP PMID:24120135
- Terf1 (telomeric repeat binding factor 1): involved in, IMP PMID:24120135
- Terf2ip (telomeric repeat binding factor 2, interacting protein): involved in, IMP PMID:24120135
